Organism: Homo sapiens
Source: Enrichr library DisGeNET
Set type: genes associated with a disease
Resource: https://www.disgenet.org

Genes (9):
ALDH18A1 COMP DYM EIF2AK3 GNPTAB KIF22 NANS SALL4 TRPV4

Set: Carpal bone hypoplasia
